Organism: Drosophila melanogaster
Source: FlyEnrichr library GO Biological Process 2018
Set type: genes annotated to a Gene Ontology biological process

Genes (25):
CG13427, CG43324, cta, dl, Dtg, Egfr, fog, Gbeta13F, Ggamma1, hkb, htl, krz, mthl1, Raf, Ras85D, RhoGEF2, sala, smog, sna, stg, stumps, tll, tor, twi, Z600

Gene list: gastrulation (GO:0007369)
